Gene set: GTEx Vagina 20-29 vs 50-59
Species: Homo sapiens
Database: Harmonizome dataset GTEx Tissue-Specific Aging Signatures
Description: aging signature described by "GTEx [Tissue] [Background Age] vs [Sample Age]" (Genotype Tissue Expression)
Set type: tissue sample
Association: gene-tissue sample associations by differential expression of gene across tissue samples
Measurement: gene expression by RNA-seq

Increased expression (250):
PURPL, PTCHD4, DNAH10, MBD6, MBD4, MBD5, LTBP4, LYRM9, LIPE, MED13L, MECP2, TUBE1, SFTPD-AS1, LINC01278, LYRM4, MDK, MEG3, MBIP, LINC01023, LSP1, LZTS3, LZTS2, UBXN6, MCF2L2, SETDB2,
TVP23A, TVP23C, MAPKAP1, LYSMD1, LYSMD2, MAF, LYRM1, MBNL2, MBNL1, TUT1, MAP7D3, MDH2, LINC01160, LIX1L, MATR3, LUC7L3, TMEM100, LINC01089, TUBB4A, LYVE1, MEF2D, MBNL1-AS1, LYST, MCEE, TXNDC5,
MAMSTR, LURAP1, MCF2L, SERPINH1, LURAP1L, MAGOH2P, MED22, MED28, MAPRE3, MAP9, MAGI2-AS3, LMAN2, LMAN1, MED16, LINC01238, LINC01786, LINC02202, LINC02693, LINC02145, LINC02716, MANEA-DT, LINC02210, LINC01679, MCCC1-AS1, LINC01619,
LINC01896, LINC02019, MAILR, LINC01770, MAN1B1-DT, MALINC1, UBR5-DT, LINC02875, LINC02897, LINC02913, LINC02188, LINC02175, LINC01750, LINC01801, LINC01881, LINC01915, LINC02021, LINC02076, LINC02106, LY6S-AS1, LINC01933, MAN1C1, LINC01018, TMEM106A, SF3B2,
LINC01301, MASP2, TYW1, LY6E, SERPING1, MAGI2, MAGI3, MAPK7, SH3BP2, MAN2C1, TUBGCP2, TUBGCP6, LINC02102, LINC01852, LINC01772, LINC01719, LIX1L-AS1, MATCAP1, MARCHF6, MARCHF1, TUT4, MAP3K20, MAP3K14, LINGO1, MDC1,
SH3BP5, MAPK10, MAP3K12, MAMDC2, MAMDC4, LZTR1, MCAM, SH3BGRL, TMED1, LINC01121, LINC01126, LINC01124, MAMLD1, MAB21L1, KRTCAP2, MAN2A2, LINC01237, MAU2, TWF2, MCTP2, LSS, SFI1, ME3, MANEA, MAGEF1,
MBOAT1, TMEM101, MATN4, MATN2, MATN1, LLGL1, TMEFF2, TMEFF1, MARK4, MAGEL2, SERPINB6, SERPINB4, SERPINB9, MCCC1, SETBP1, U2AF1L4, MAGEH1, MAP1A, MAP10, MARCO, MB, LINC01116, MAMDC2-AS1, UBA52, SFR1,
LYL1, MAPK4, MAPK3, UBAC2-AS1, TWSG1, SFRP5, SFRP1, MAD2L2, MDGA1, LINC01252, MAP4, LSMEM2, MAGT1, MED15, MAGED2, MAGED1, LUM, TUSC3, LINC01140, LINC01144, U2SURP, MDH1B, TUBG2, MAS1, SERTM1,
MAFTRR, TXNDC15, BNAT1, SAXO6, MDM4, MED12, MED10, SFXN1, SFXN3, SFXN2, LITAF, MEA1, MBTPS1, MBTPS2, SFMBT2, UBA7, SERPINF2, SERPINF1, SGCB, MAST2, LINC01266, MATN1-AS1, UBR5, UBR3, MALAT1,
MAPK8IP3, MAPK8IP1, MED23, MAN2B2, TULP1, TULP3, MECR, MAPK12, LINC01232, MED12L, UAP1L1, LXN, SETD4, SETD5, MARVELD1, MAP3K7, TMED10, MAGOHB, MEF2C-AS1, MADCAM1, MANBA, MCM3AP-AS1, MCPH1-AS1, LINC01119, MAPK11

Decreased expression (250):
ZNF547, ADO, NFE2L2, NRAS, UBP1, NIP7, NRBF2, NINJ1, NUDT5, NOL3, NOL7, NOL8, NOL9, NEU3, NOS1AP, UBE2V1, MRPL54, MRPL55, NFE2L3, MVK, NR1H2, NETO2, NSMAF, MTDH, NMNAT1,
NEK10, MTBP, NDUFB2-AS1, NRTN, NF2, MRPL57, MTERF1, MTERF3, NUDT15, NUDCD1, NUDCD3, NUDCD2, NPIPA1, MUC20, UBE2I, NT5C, MTX3, MTCL1, UBE2Q1, NMUR1, NPM1P25, NUDT19, NECAP1, NECAP2, UBE2W,
UBE2T, UBE2S, UBE2N, UBE2M, UBE2K, NKG7, MTA3, MTA2, NOC4L, NOA1, MTHFS, NDUFV2, UPP1, NPIPB14P, NOM1, NIN, UBN1, UBN2, UBE4B, UBXN2A, NDUFB10, NOC3L, NSMCE4A, MTFP1, NEDD4,
NEBL, NNAT, NFIA, NOP53, NIBAN2, NORAD, MUC20P1, NUDT16L2P, NPIPB2, UPK3BL1, NOPCHAP1, NEMP2, NOCT, MTRES1, NKAPD1, NSMCE3, MTREX, NECTIN1, NGEF, NDUFV3, NSF, MUL1, MTMR1, MTMR8, MTMR9,
MSX2, LDHAL6B, NPHP1, NIPA1, USH1G, NKRF, UPK3B, ZZEF1, NHLRC1, UBXN8, UBXN4, NOB1, MVB12A, MVB12B, NOXA1, NFKBIA, NLN, NR0B1, NUB1, NOP16, MTFR1L, NHSL1, MSMO1, UBXN7, NFE2L1,
NDUFB5, UBL7, NIPAL2, NIPAL1, MTIF2, NIPBL, MRPS10, MRPS11, MRPS15, NOSIP, NIF3L1, NIT2, UPF1, NRIP3, NRIP1, NIPAL3, NIPAL4, MTPAP, UBQLN1, UBQLN2, NR2C2AP, MTFR2, MTRF1, UBE3D, UBE3A,
UBE3C, NOX5, NOX1, NRL, NOP14, NRARP, NFATC1, MTUS2, UBXN10, NLGN4X, NKIRAS1, NKIRAS2, MRPS17, NFYC, NPLOC4, NRBF2P5, NPEPL1, NUP107, UNC50, UBE2J1, UPK1A, MTX2, NT5C1B, NRCAM, UBE2J2,
NFKB1, NPY1R, UBTF, MSR1, NRDE2, NT5DC1, UBL4A, NUDC, NR6A1, NFKBIZ, NFKBIE, NFKBIB, NR1D2, NR4A1, NKPD1, NTNG2, MST1L, MST1R, NSG1, NFXL1, NOL10, NOL11, UBR7, NDUFAF6, NDUFAF4,
NDUFAF5, NUP133, NMRK1, NPEPPS, NLRP3, NR4A2, NPW, NLRX1, NR2F6, NPR3, NOLC1, NFX1, NELFB, MSRB1, NRG2, NEFH, NSFL1C, NLRP2, MXD1, NOS2, NSD1, NEK8, NEK7, UNC93B1, NUFIP1,
NUFIP2, MSL2, NDUFV2P1, NSUN5, NSUN2, NOP2, NSL1, UBE2L3, NFATC2IP, MTOR, MST1P2, NOS1, UBIAD1, NUF2, NPAS1, NPAS2, NGDN, NOP56, MT1G, MST1, NIFK, NRBP1, MTG2, NOC2L, NLRC3
